DIHYDROMUNDULETONE
Homo sapiens, Probes & Drugs

Targets (4):
- ALDH1A1 (aldehyde dehydrogenase 1 family member A1): biochemical pActivity 4.4
- CYP3A4 (cytochrome P450 family 3 subfamily A member 4): biochemical pActivity 4.6
- MAPK1 (mitogen-activated protein kinase 1): biochemical pActivity 4.5
- MAPT (microtubule associated protein tau): biochemical pActivity 4.75
